# endoplasmic reticulum tubular network formation (GO:0071787)

Organism: Homo sapiens
Source: miEAA, GO Annotations indirect mature

microRNAs (191):
hsa-let-7b-5p, hsa-let-7c-5p, hsa-let-7f-5p, hsa-miR-101-3p, hsa-miR-106a-5p, hsa-miR-10a-3p, hsa-miR-1207-3p, hsa-miR-1208, hsa-miR-1229-3p, hsa-miR-1247-5p, hsa-miR-1249-5p, hsa-miR-1251-5p, hsa-miR-1252-5p, hsa-miR-1272, hsa-miR-1276, hsa-miR-129-5p, hsa-miR-1291, hsa-miR-130a-3p, hsa-miR-130a-5p, hsa-miR-130b-3p, hsa-miR-132-3p, hsa-miR-1323, hsa-miR-133a-3p, hsa-miR-135a-3p, hsa-miR-138-1-3p,
hsa-miR-148a-3p, hsa-miR-148b-3p, hsa-miR-152-3p, hsa-miR-153-5p, hsa-miR-155-5p, hsa-miR-15a-5p, hsa-miR-15b-5p, hsa-miR-16-2-3p, hsa-miR-16-5p, hsa-miR-17-5p, hsa-miR-183-5p, hsa-miR-185-5p, hsa-miR-187-5p, hsa-miR-193b-3p, hsa-miR-195-3p, hsa-miR-195-5p, hsa-miR-19b-3p, hsa-miR-205-5p, hsa-miR-21-5p, hsa-miR-211-3p, hsa-miR-216b-5p, hsa-miR-218-5p, hsa-miR-219a-2-3p, hsa-miR-221-3p, hsa-miR-222-3p,
hsa-miR-224-3p, hsa-miR-23a-3p, hsa-miR-23b-3p, hsa-miR-23c, hsa-miR-27a-3p, hsa-miR-27b-3p, hsa-miR-301a-3p, hsa-miR-301b-3p, hsa-miR-30a-3p, hsa-miR-30c-5p, hsa-miR-30d-3p, hsa-miR-30e-3p, hsa-miR-3120-3p, hsa-miR-3126-5p, hsa-miR-3127-5p, hsa-miR-3129-3p, hsa-miR-3135b, hsa-miR-3143, hsa-miR-3146, hsa-miR-3148, hsa-miR-3150b-3p, hsa-miR-3179, hsa-miR-3202, hsa-miR-320a-3p, hsa-miR-328-3p,
hsa-miR-335-3p, hsa-miR-338-5p, hsa-miR-33a-5p, hsa-miR-33b-5p, hsa-miR-34a-3p, hsa-miR-34a-5p, hsa-miR-3529-3p, hsa-miR-3658, hsa-miR-3666, hsa-miR-367-5p, hsa-miR-3675-3p, hsa-miR-376c-3p, hsa-miR-378a-3p, hsa-miR-3915, hsa-miR-3928-3p, hsa-miR-3942-5p, hsa-miR-423-3p, hsa-miR-423-5p, hsa-miR-424-5p, hsa-miR-4267, hsa-miR-4270, hsa-miR-4271, hsa-miR-4295, hsa-miR-4306, hsa-miR-4311,
hsa-miR-4328, hsa-miR-4330, hsa-miR-4426, hsa-miR-4436b-3p, hsa-miR-4441, hsa-miR-4443, hsa-miR-4476, hsa-miR-4482-3p, hsa-miR-4496, hsa-miR-4510, hsa-miR-4511, hsa-miR-4524a-5p, hsa-miR-4524b-5p, hsa-miR-4533, hsa-miR-454-3p, hsa-miR-4632-5p, hsa-miR-4643, hsa-miR-4644, hsa-miR-4647, hsa-miR-4662b, hsa-miR-4684-3p, hsa-miR-4693-3p, hsa-miR-4694-3p, hsa-miR-4694-5p, hsa-miR-4703-5p,
hsa-miR-4704-3p, hsa-miR-4719, hsa-miR-4725-3p, hsa-miR-4775, hsa-miR-4784, hsa-miR-484, hsa-miR-488-5p, hsa-miR-497-5p, hsa-miR-503-5p, hsa-miR-5094, hsa-miR-513a-5p, hsa-miR-513b-5p, hsa-miR-517-5p, hsa-miR-5192, hsa-miR-522-3p, hsa-miR-539-5p, hsa-miR-543, hsa-miR-548o-3p, hsa-miR-548v, hsa-miR-551b-5p, hsa-miR-5580-3p, hsa-miR-5583-5p, hsa-miR-5586-3p, hsa-miR-5586-5p, hsa-miR-5692a,
hsa-miR-570-3p, hsa-miR-583, hsa-miR-590-3p, hsa-miR-593-5p, hsa-miR-605-5p, hsa-miR-6127, hsa-miR-6129, hsa-miR-6130, hsa-miR-6133, hsa-miR-615-3p, hsa-miR-633, hsa-miR-642b-5p, hsa-miR-646, hsa-miR-6504-3p, hsa-miR-6507-5p, hsa-miR-6515-5p, hsa-miR-656-3p, hsa-miR-671-5p, hsa-miR-6735-5p, hsa-miR-6754-5p, hsa-miR-6760-5p, hsa-miR-6775-3p, hsa-miR-6780b-5p, hsa-miR-6783-5p, hsa-miR-6793-3p,
hsa-miR-6797-5p, hsa-miR-6834-5p, hsa-miR-6838-5p, hsa-miR-6851-3p, hsa-miR-6875-5p, hsa-miR-6876-5p, hsa-miR-6878-5p, hsa-miR-6879-5p, hsa-miR-7159-3p, hsa-miR-759, hsa-miR-760, hsa-miR-7843-5p, hsa-miR-7845-5p, hsa-miR-802, hsa-miR-877-3p, hsa-miR-95-5p
